dipeptide import across plasma membrane
Gallus gallus, Gene Ontology annotations

The directed movement of a dipeptide from outside of a cell, across the plasma membrane and into the cytosol.

Identifier: GO:0140206
Parent terms: is a dipeptide transmembrane transport; is a oligopeptide import across plasma membrane
Aspect: biological process
Evidence codes: IBA biological aspect of ancestor; IEA electronic annotation

Genes annotated directly (2):
- SLC15A2 (solute carrier family 15 member 2): involved in, IBA; IEA
- SLC15A4 (solute carrier family 15 member 4): involved in, IBA; IEA
